# rippling muscle disease 2

Organism: Xenopus laevis
Source: Alliance of Genome Resources disease annotations
Evidence codes: IEA electronic annotation

A muscle tissue disease characterized by mechanically triggered contractions of skeletal muscle and that has material basis in mutation in the caveolin-3 gene (CAV3) on chromosome 3p25.

Associated genes (3):
- cav3.L (caveolin 3, gene 1 L homeolog): implicated via orthology, IEA based on CAV3 (Hsa)
- cav3.2.S (caveolin 3, gene 2 S homeolog): implicated via orthology, IEA based on CAV3 (Hsa)
- cav3.2.L (caveolin 3, gene 2 L homeolog): implicated via orthology, IEA based on CAV3 (Hsa)

Identifier: DOID:0060255
Synonyms: autosomal dominant limb-girdle muscular dystrophy type 1C; caveolinopathy; LGMD1C; limb-girdle muscular dystrophy due to caveolin-3 deficiency; limb-girdle muscular dystrophy type 1C; limb-girdle muscular dystrophy type 1C, autosomal recessive
Parent terms: is a autosomal dominant limb-girdle muscular dystrophy
